adenylosuccinate synthase activity
Xenopus tropicalis, Gene Ontology annotations

Catalysis of the reaction: L-aspartate + GTP + IMP = N(6)-(1,2-dicarboxyethyl)-AMP + GDP + 3 H+ + phosphate.

Identifier: GO:0004019
Parent terms: is a ligase activity, forming carbon-nitrogen bonds
Aspect: molecular function
Evidence codes: IBA biological aspect of ancestor; IEA electronic annotation; ISS sequence or structural similarity

Genes annotated directly (2):
- adss1 (adenylosuccinate synthase 1): enables, IEA; ISS; IBA
- adss2 (adenylosuccinate synthase 2): enables, IEA; IBA
